Disease: nuclear type mitochondrial complex I deficiency 25
Species: Rattus norvegicus
Database: Alliance of Genome Resources disease annotations
Description: A nuclear type mitochondrial complex I deficiency that has material basis in homozygous and compound heterozygous mutation in the NDUFB3 gene on chromosome 2q33.1.
Identifier: DOID:0112067
Synonyms: MC1DN25
Parent terms: is a autosomal recessive disease; is a nuclear type mitochondrial complex I deficiency
Evidence codes: IEA electronic annotation

Associated genes (4):
- LOC120098318 (NADH dehydrogenase [ubiquinone] 1 beta subcomplex subunit 3-like): implicated via orthology, IEA based on NDUFB3 (Hsa)
- Ndufb3 (NADH:ubiquinone oxidoreductase subunit B3): implicated via orthology, IEA based on NDUFB3 (Hsa)
- Ndufb3l1 (NADH:ubiquinone oxidoreductase subunit B3 like 1): implicated via orthology, IEA based on NDUFB3 (Hsa)
- Ndufb3l3 (NADH:ubiquinone oxidoreductase subunit B3 like 3): implicated via orthology, IEA based on NDUFB3 (Hsa)
